Phenotype: increased lung glycogen level
Species: Mus musculus
Database: Mouse Genome Informatics, Mammalian Phenotype annotations of single-gene genotypes
Description: greater than the normal concentration of a readily converted carbohydrate reserve in lung
Identifier: MP:0031006
Synonyms: increased pulmonary glycogen level
Parent terms: is a increased glycogen level; is a abnormal lung glycogen level

Genes whose perturbation gives this phenotype (2):
- Rcn3 (reticulocalbin 3, EF-hand calcium binding domain): Rcn3<tm1Rzm>/Rcn3<tm1Rzm> PMID:26252542
- Stk40 (serine/threonine kinase 40): Stk40<tm1Nju>/Stk40<tm1Nju> PMID:23293024
